Gene set: CPCN LUNG
Species: Homo sapiens
Database: Enrichr library Cancer Cell Line Encyclopedia
Set type: genes highly expressed in a cancer cell line relative to other lines
Resource: https://portals.broadinstitute.org/ccle/home

Genes (356):
DNAJC5B, LARS1, FAM182B, LOC440028, PTBP1, KCNH7, LOC100506994, LOC100130855, LOC282997, LOC441179, RNF32, SOX6, PDZD7, GPR171, PDZRN4, SEMA6B, RNF32-DT, ARK2C, TYRO3, PVT1, ANO5, SGCG, NETO1, ADGRL3, BAALC-AS2,
LOC100128361, NEBL, GPANK1, FNDC5, SPATA42, AKAIN1, HTR4, KAZALD1, IGSF9B, MREG, ZDHHC15, INSM1, GPR156, PIN4, ACE, COQ6, KCNMB2, SHE, LRTM2, EGFEM1P, LRRN3, FAM201A, ASIC2, CLDN9, POU4F3,
NRSN1, ATPAF2, DSCAML1, MAP1S, IQCC, PANK2, LOC643923, DNAI2, NHLH1, DCLK3, KCND2, AKNAD1, APBA1, RASL11B, SLC8A2, LOC100129195, LRFN5, MGC2889, TRPA1, KIAA0319, TMEM74, RAB26, LOC100505797, C3orf80, BTBD17,
L3MBTL4, TBR1, PAPSS1, KCTD17, SAXO6, LHFPL5, FBLL1, NALF2, CNPY1, MYO15A, GABRB2, NEXMIF, CYP39A1, PABPC5, EFHC2, LOC100506821, ESPNL, NEFM, KIF19, C9orf163, CCDC150, PPFIA4, TMEM62, RXYLT1, LOC100270804,
GRID1, CALCB, HCN1, RIPPLY2, MATN4, PEG3-AS1, PHF21B, TMEM108, GPRIN1, CLUL1, ELMOD1, CBLN4, LINC01558, DACH2, RBM24, CEP162, TMPRSS3, MARCHF3, CSNK1A1P1, TMEM167A, CTNND2, DUSP15, MGC16275, MARCHF1, ZBBX,
NPW, FANCE, PEX5L, ATRNL1, E2F1, CLRN1, ILKAP, ATOH1, INKA2, CDH7, MIR4453HG, KIF1A, ZNF385A, MSH4, FGGY, SCG3, PPP1R17, MAPT, HMGCLL1, MCUR1, TCERG1L, TJAP1, LOC100506858, DXO, NAPB,
GRPEL2, KCNN2, HS3ST5, FGF21, ODAD2, GRIN3A, ELAVL2, SGTA, ELAVL4, LOC100630918, CCHCR1, NKAIN2, ADAM11, RHBDL3, M1, RASD2, LRRC8C-DT, SLITRK4, LOC253044, HES6, C10orf95, EPHA7, SMTNL2, TYMSOS, ANKRD24,
LOC100507351, CHST9, GALNT13, DGKZ, TIPE1, CADM2, YAE1, THBS3, ZNF214, COL21A1, C2CD4C, GRIA4, ADGRF5, ZNF639, LPAR3, RANBP17, CEP126, REM1, DLG2, LOC100505518, ZNF414, CIB2, MDH1B, CCP110, TDRD6,
PLAAT1, TLX3, FGF7, MIAT, USH2A, HS3ST4, CDH23, SEZ6, SOWAHA, USH1G, FAM184B, PAX2, TMEM266, GPLD1, GPSM2, C14orf132, DUSP26, ERC2, TAAR8, LDB3, ANKFN1, BLTP3A, CIMIP2C, LINC00588, FREM1,
TAFA1, RBM27, NEB, ACTL8, MRAP2, CFAP206, ERICH3, LOC100505616, GPR26, LOC100132891, SYP, ESRRG, STXBP5L, LRRC73, THSD7B, MYO7A, KRT33B, SNAP91, NRG3, LOC100507353, PPIL6, RNF20, EDA, CA10, EPHA6,
KCNH6, LOC100506397, ACTL7B, RC3H2, PIGS, GABRA2, SRRM4, FSIP1, HDHD5-AS1, MYCL, CAMKV, PLIN4, GABRG1, ZDHHC22, CFAP57, CCDC178, RTN4RL2, INSC, CLDN5, LHX3, MTUS2, ANKRD26P3, CPM, MPPED2, MSC,
ACTR5, CRIP3, HEPACAM2, GNL1, LOC100129726, PCP4, BARHL1, HSPA1L, RBFOX1, LOC92659, STMN2, SLC18A2, GRIN2A, KCNV1, CCDC3, ADAD1, SLC25A27, RAB15, C14orf93, ZSCAN12, LOC254559, BRINP1, POU6F1, GNRHR, NOTCH4,
TCERG1, CIRBP-AS1, POU4F2, GIPC3, PAGR1, OTUD7A, PIN1P1, CD8B, CEP152, KCNC1, DAPL1, EYA1, RAB11FIP3, BRSK2, LOC100506686, GPR6, DLK2, ABCA5, NEDD1, NIM1K, PJVK, ACTL6B, MAPDA, KLHL11, LOC390940,
SPSB4, ICA1L, NOD2, WDR36, MAB21L1, IRX2, GRIK3, CBLN1, SLC14A1, ZNF835, CFAP61, SLITRK1, DEFB124, RBM20, PLIN5, NELL1, GRIA2, TIMM13, TDRD10, NEUROD1, LIPC, XRCC4, CHRM4, CISD2, ST8SIA3,
RIMS4, VASH2, HPCA, KLHL8, UNC80, PRKG2
